Organism: Homo sapiens
Source: Harmonizome dataset NURSA Protein Complexes
Set type: protein complex
Association: protein-protein complex associations by identification of protein in complex recovered using IP-MS
Measurement: protein complex by immuno-precipitation followed by mass spectrometry

Genes (51):
- ACTG1 (actin gamma 1)
- ACTL6A (actin like 6A)
- ARFGAP2 (ARF GTPase activating protein 2)
- ARID1A (AT-rich interaction domain 1A)
- ARID1B (AT-rich interaction domain 1B)
- BCL7A (BAF chromatin remodeling complex subunit BCL7A)
- BCL7C (BAF chromatin remodeling complex subunit BCL7C)
- BRD7 (bromodomain containing 7)
- BRMS1 (BRMS1 transcriptional repressor and anoikis regulator)
- CHD3 (chromodomain helicase DNA binding protein 3)
- CHD4 (chromodomain helicase DNA binding protein 4)
- DPF2 (double PHD fingers 2)
- DUT (deoxyuridine triphosphatase)
- DYNC1LI2 (dynein cytoplasmic 1 light intermediate chain 2)
- EEF1A1 (eukaryotic translation elongation factor 1 alpha 1)
- EFTUD2 (elongation factor Tu GTP binding domain containing 2)
- EXOSC9 (exosome component 9)
- FAM89A (family with sequence similarity 89 member A)
- FLNA (filamin A)
- H2AZ2 (H2A.Z variant histone 2)
- HNRNPA1 (heterogeneous nuclear ribonucleoprotein A1)
- HNRNPA2B1 (heterogeneous nuclear ribonucleoprotein A2/B1)
- HNRNPR (heterogeneous nuclear ribonucleoprotein R)
- HNRNPU (heterogeneous nuclear ribonucleoprotein U)
- HSPA1B (heat shock protein family A (Hsp70) member 1B)
- HSPA1L (heat shock protein family A (Hsp70) member 1 like)
- HSPA8 (heat shock protein family A (Hsp70) member 8)
- KPNA2 (karyopherin subunit alpha 2)
- MATR3 (matrin 3)
- MTA2 (metastasis associated 1 family member 2)
- NUMA1 (nuclear mitotic apparatus protein 1)
- PHF10 (PHD finger protein 10)
- RBM39 (RNA binding motif protein 39)
- RPL11 (ribosomal protein L11)
- RPS3 (ribosomal protein S3)
- SLTM (SAFB like transcription modulator)
- SMARCA2 (SWI/SNF related BAF chromatin remodeling complex subunit ATPase 2)
- SMARCA4 (SWI/SNF related BAF chromatin remodeling complex subunit ATPase 4)
- SMARCB1 (SWI/SNF related BAF chromatin remodeling complex subunit B1)
- SMARCC1 (SWI/SNF related BAF chromatin remodeling complex subunit C1)
- SMARCC2 (SWI/SNF related BAF chromatin remodeling complex subunit C2)
- SMARCD1 (SWI/SNF related BAF chromatin remodeling complex subunit D1)
- SMARCD2 (SWI/SNF related BAF chromatin remodeling complex subunit D2)
- SMARCD3 (SWI/SNF related BAF chromatin remodeling complex subunit D3)
- SMARCE1 (SWI/SNF related BAF chromatin remodeling complex subunit E1)
- SPTAN1 (spectrin alpha, non-erythrocytic 1)
- SPTBN1 (spectrin beta, non-erythrocytic 1)
- TCOF1 (treacle ribosome biogenesis factor 1)
- TUBB (tubulin beta class I)
- TUBB3 (tubulin beta 3 class III)
- TUBB4B (tubulin beta 4B class IVb)

Gene list: BL2450 (SMARCE1)
